Organism: Homo sapiens
Source: Harmonizome dataset HPO Gene-Disease Associations
Set type: phenotype
Association: gene-phenotype associations by mapping disease genes to disease phenotypes
Measurement: association by data aggregation

Genes (142):
FGFR2 FAM111A SNIP1 WNT5A JAG1 GJA1 COL11A1 MAPK1 PHF6 KMT2A ARHGAP31 SLC26A2 H19 SUFU WNT7A NFIX IFT122 SALL1 KCNJ8 NOTCH1 EIF4A3 ARID1B PIGV BCR XYLT1
WDR19 COMP NHS PTHLH EDA SUMF1 GLI3 PTDSS1 SALL4 BMP2 STAMBP GPC3 RBBP8 HDAC4 IFT140 LMBR1 SOX9 PRKAR1A ZMPSTE24 ACVR1 NOTCH2 ABCC9 PCNT COL2A1 HOXD13
LBR GRIP1 SMARCE1 GATA1 NPR2 COL11A2 MIR17HG KAT6B DYM BMPR1B CHST3 FGFR3 MED12 PDE4D USP9X WDR35 GDF5 ZBTB20 CTSK RBM8A DPYS CREBBP RECQL4 CRKL IFT43
EDA2R ROR2 FGFR1 KIF22 SMARCA2 EP300 SLC39A13 PTCH2 RIPK4 TRPV4 ADAMTS10 HOXA13 KCNJ2 MEGF8 FIG4 SMARCB1 KDM5C TP63 RBPJ EVC SOX11 TBC1D24 PORCN RAB3GAP2 PTCH1
FLNA B3GALT6 FGF10 G6PC3 RPS6KA3 EVC2 MYCN POC1A EZH2 TGFBR2 IL11RA TRPS1 SETBP1 LIFR RAB23 ARSL ARID1A FRAS1 FREM2 LMNA ACAN COL10A1 GGCX TBX3 MGP
RAB33B SMARCA4 EOGT DDR2 CLCN7 ADAMTS2 B3GAT3 BMP4 RUNX2 EIF2AK3 NOG FLNB FBN1 CANT1 DOCK6 PIEZO2 IHH

Gene list: aplasia/hypoplasia of the phalanges of the hand
Small or missing phalangeal bones of the fingers of the hand. (Human Phenotype Ontology, HP_0009767)
Link: http://compbio.charite.de/hpoweb/showterm?id=HP:0009767
